Gene set: GOBP_NUTRIENT_STORAGE
Species: Homo sapiens
Database: MSigDB 2026.2.Hs, GO biological process
Description: nutrient storage
Exact source: GO:0170062

Members (85):
- ABCA1 (ATP binding cassette subfamily A member 1)
- ABCG1 (ATP binding cassette subfamily G member 1)
- ACACB (acetyl-CoA carboxylase beta)
- ADIG (adipogenin)
- ALKBH7 (alkB homolog 7, RNA demethylase)
- ANGPTL3 (angiopoietin like 3)
- APOB (apolipoprotein B)
- APOC4 (apolipoprotein C4)
- APOE (apolipoprotein E)
- AUP1 (AUP1 lipid droplet regulating VLDL assembly factor)
- BSCL2 (BSCL2 lipid droplet biogenesis associated, seipin)
- C3 (complement C3)
- CAV1 (caveolin 1)
- CD36 (CD36 molecule (CD36 blood group))
- CDS1 (CDP-diacylglycerol synthase 1)
- CDS2 (CDP-diacylglycerol synthase 2)
- CES1 (carboxylesterase 1)
- CIDEA (cell death inducing DFFA like effector a)
- CIDEB (cell death inducing DFFA like effector b)
- CIDEC (cell death inducing DFFA like effector c)
- CLSTN3 (calsyntenin 3)
- CRP (C-reactive protein)
- CRY1 (cryptochrome circadian regulator 1)
- CRY2 (cryptochrome circadian regulator 2)
- DAB2IP (DAB2 interacting protein)
- DGAT1 (diacylglycerol O-acyltransferase 1)
- DGAT2 (diacylglycerol O-acyltransferase 2)
- EHD1 (EH domain containing 1)
- FBXW7 (F-box and WD repeat domain containing 7)
- FFAR2 (free fatty acid receptor 2)
- FITM1 (fat storage inducing transmembrane protein 1)
- FITM2 (fat storage inducing transmembrane protein 2)
- FTO (FTO alpha-ketoglutarate dependent dioxygenase)
- HILPDA (hypoxia inducible lipid droplet associated)
- IKBKE (inhibitor of nuclear factor kappa B kinase subunit epsilon)
- IL6 (interleukin 6)
- ITGAV (integrin subunit alpha V)
- ITGB3 (integrin subunit beta 3)
- KHDC3L (KH domain containing 3 like, subcortical maternal complex member)
- LDAF1 (lipid droplet assembly factor 1)
- LDAH (lipid droplet associated hydrolase)
- LEP (leptin)
- LPL (lipoprotein lipase)
- LRAT (lecithin retinol acyltransferase)
- MIR10B (microRNA 10b)
- MIR138-1 (microRNA 138-1)
- MIR144 (microRNA 144)
- MIR146A (microRNA 146a)
- MIR34A (microRNA 34a)
- MOSPD2 (motile sperm domain containing 2)
- MSR1 (macrophage scavenger receptor 1)
- NFKB1 (nuclear factor kappa B subunit 1)
- NFKBIA (NFKB inhibitor alpha)
- NLRP5 (NLR family pyrin domain containing 5)
- NR1H2 (nuclear receptor subfamily 1 group H member 2)
- NR1H3 (nuclear receptor subfamily 1 group H member 3)
- NRIP1 (nuclear receptor interacting protein 1)
- OOEP (oocyte expressed protein)
- PADI6 (peptidyl arginine deiminase 6)
- PISD (phosphatidylserine decarboxylase)
- PLA2G10 (phospholipase A2 group X)
- PLA2G4C (phospholipase A2 group IVC)
- PLIN2 (perilipin 2)
- PLIN3 (perilipin 3)
- PLIN5 (perilipin 5)
- PPARA (peroxisome proliferator activated receptor alpha)
- PPARG (peroxisome proliferator activated receptor gamma)
- PTPN2 (protein tyrosine phosphatase non-receptor type 2)
- RAB40C (RAB40C, member RAS oncogene family)
- RNF213 (ring finger protein 213)
- SCARB1 (scavenger receptor class B member 1)
- SIRT1 (sirtuin 1)
- SMIM22 (small integral membrane protein 22)
- SOAT1 (sterol O-acyltransferase 1)
- SQLE (squalene epoxidase)
- SREBF2 (sterol regulatory element binding transcription factor 2)
- STARD4 (StAR related lipid transfer domain containing 4)
- TAOK3 (TAO kinase 3)
- TLE6 (TLE family member 6, subcortical maternal complex member)
- TNF (tumor necrosis factor)
- TREM2 (triggering receptor expressed on myeloid cells 2)
- TTC39B (tetratricopeptide repeat domain 39B)
- VSTM2A (V-set and transmembrane domain containing 2A)
- ZC3H12A (zinc finger CCCH-type containing 12A)
- ZFYVE1 (zinc finger FYVE-type containing 1)
